Organism: Homo sapiens
Source: Harmonizome dataset Pathway Commons Protein-Protein Interactions
Set type: interacting protein
Association: protein-protein associations from low-throughput or high-throughput protein-protein interaction data
Measurement: association by data aggregation

Genes (3):
PTGER1, PTGER2, UBC

Set: PTGES
prostaglandin E synthase. The protein encoded by this gene is a glutathione-dependent prostaglandin E synthase. The expression of this gene has been shown to be induced by proinflammatory cytokine interleukin 1 beta (IL1B). Its expression can also be induced by tumor suppressor protein TP53, and may be involved in TP53 induced apoptosis. Knockout studies in mice suggest that this gene may contribute to the pathogenesis of collagen-induced arthritis and mediate acute pain during inflammatory responses. [provided by RefSeq, Jul 2008] (NCBI Entrez Gene Database, 9536)
Link: http://www.ncbi.nlm.nih.gov/gene/9536
